Organism: Homo sapiens
Source: Harmonizome dataset DisGeNET Gene-Disease Associations
Set type: disease
Association: gene-disease associations curated from genetic association studies
Measurement: genetic association by data aggregation from genome-wide association and other genetic association studies

Genes (9):
ADIPOQ, BDNF, DRD2, GABRA2, LEP, NGF, OPRM1, POMC, RETN

Set: Heroin Smoking
Link: https://www.disgenet.org/browser/0/1/0/C4505390
